# Clara cell, Lung

Organism: Homo sapiens
Source: CellMarker 2.0
Tissue: Lung
Condition: normal

Marker genes (2):
- SCGB1A1 (secretoglobin family 1A member 1): reported as CC10; experiment (PMID 22883104, 3275712, 8032532)
- Uteroglobin: experiment (PMID 1284526)

Cell Ontology: CL:0000158
Papers: Human CC10, the homologue of rabbit uteroglobin: genomic cloning, chromosomal localization and expression in endometrial cell lines. Human molecular genetics 1992 (PMID 1284526) | Identification, cellular localization, isolation, and characterization of human Clara cell-specific 10 KD protein. The journal of histochemistry and cytochemistry : official journal of the 1988 (PMID 3275712) | Protein 1 and Clara cell 10-kDa protein distribution in normal and neoplastic tissues with emphasis on the respiratory system. Virchows Archiv : an international journal of pathology 1994 (PMID 8032532) | Epithelial clara cell injury occurs in bronchiolitis obliterans syndrome after human lung transplantation. American journal of transplantation : official journal of the American Society of 2012 (PMID 22883104)
